Organism: Caenorhabditis elegans
Source: WormBase phenotype annotations

Genes whose perturbation gives this phenotype (17):
- daf-1 (Cell surface receptor daf-1): (allele) WBPaper00050708
- max-2 (Serine/threonine-protein kinase max-2;non-specific serine/threonine protein kinase): (allele) WBPaper00050708
- num-1 (Numb-related protein 1;PID domain-containing protein): (allele) WBPaper00053388
- flp-11 (SPLDEEDFAPESPLQ-amide): (allele) WBPaper00064746
- daf-2 (Insulin-like receptor subunit beta;Protein kinase domain-containing protein;receptor protein-tyrosine kinase): (allele) WBPaper00050708
- prg-1 (Piwi-like protein 1): (allele) WBPaper00052922
- pdk-1 (3-phosphoinositide-dependent protein kinase 1): (allele) WBPaper00050708
- npr-11 (Putative neuropeptide Y receptor 11): (allele) WBPaper00064746
- ins-28 (INSulin related): (allele) WBPaper00050708
- daf-7 (Dauer larva development regulatory growth factor daf-7): (allele) WBPaper00050708
- flp-7 (TPMQRSSMVRF-amide 2): (allele) WBPaper00064746
- sbt-1 (Neuroendocrine protein 7B2): (allele) WBPaper00053388
- akt-1 (Serine/threonine-protein kinase akt-1): (allele) WBPaper00050708
- age-1 (Phosphatidylinositol 3-kinase age-1): (allele) WBPaper00050708
- egl-6 (G-protein coupled receptors family 1 profile domain-containing protein): (allele) WBPaper00064746
- daf-8 (Smad protein daf-8): (allele) WBPaper00050708
- ins-34 (INSulin related): (allele) WBPaper00050708

Phenotype: dauer nictation behavior variant
Any variation in the behavior exhibited by dauer larva in which they crawl up upon the substrate and wave back and forth while standing on their tail compared to control. Nictation is often associated with the search for a new host.
Identifier: WBPhenotype:0004016
Parent terms: is a dauer behavior variant
